Organism: Mus musculus
Source: MouseCyc, ConsensusPathDB

Genes (25):
Aldoa Aldoart1 Aldoart2 Aldob Aldoc Eno1 Eno1b Eno2 Eno3 Eno4 Fbp1 Fbp2 Gapdh Gapdh-ps15 Gapdhs Gm6498 Gpi1 Mdh2 Me1 Me2 Me3 Pgam1 Pgam2 Pgk1 Pgk2

Pathway: gluconeogenesis I
